GO term: mitochondrial tRNA pseudouridine synthesis
Species: Rattus norvegicus
Database: Gene Ontology annotations
Description: The intramolecular conversion of uridine to pseudouridine in a mitochondrial tRNA molecule.
Identifier: GO:0070902
Parent terms: is a tRNA pseudouridine synthesis; is a mitochondrial tRNA modification
Aspect: biological process
Evidence codes: IEA electronic annotation; ISO sequence orthology

Genes annotated directly (2):
- Rpusd4 (RNA pseudouridine synthase D4): involved in, IEA; ISO
- Trub2 (TruB pseudouridine synthase family member 2): involved in, ISO
